# RUNX1 (RUNX family transcription factor 1)

Organism: Homo sapiens
Source: ChEA3, Enrichr query co-occurrence library
Content: the 300 genes that most often appear with the factor in gene lists submitted for enrichment analysis

Co-occurring genes (298):
CD44 THBS1 MYC PXDN CDKN1A EGR1 JUN BHLHE40 NCOA3 ETS1 FOS HOOK2 FOSL2 SERPINE1 FN1 ATF3 DLEC1 SMAD3 SOCS3 TGFBR2 TGFBI KLF4 AHNAK AURKB CCND1
KLF6 RUNX2 ANXA1 ANXA2 SGK1 TNC EMP1 COL1A1 JUNB CCN2 VIM CCN1 CEBPB MYH9 PLAUR STAT3 CXCR4 DUSP6 FOXP1 MYOF TNFAIP3 SOX9 TINAGL1 LGALS3 BCL6
CDK6 PIK3R1 HHAT EGFR DDIT4 COL5A1 PTGS2 ZFP36L1 DDR2 IRF1 TGM2 CEBPD TRAF3 CYP1B1 LOXL2 ABCA1 TGIF1 PMEPA1 BCL3 IER3 PLPPR3 TIMP1 SOX4 CXXC1 ICAM1
PHLDA1 CCL2 FHL2 VCAN COL4A1 NRP1 CXCL10 PLAU VEGFA ACTN1 TGFB2 CTSC TGFB1 TOX4 COL4A2 ZFHX3 TCF7L2 ZEB2 PRDM1 DUSP12 ARL4C ARID5B NR3C1 GADD45B LMNA
EGR2 LAPTM5 DAB2 TPM1 LOX STAT1 ZFP36L2 IGF1R HMOX1 LGALS1 EPAS1 BTG2 CCND2 COL12A1 IGFBP3 COL1A2 NELL2 SPARC NEDD9 LRIG1 NDRG1 MAFB GADD45A ATXN1 SLC2A1
PTP4A3 GSN MRTFA ADM ZFP36 NCOR2 FLI1 CTSS IGF1 IRF8 FBN1 TIMP3 POLR1G OSMR PPARG ADAM12 ACTA2 SERPINB8 ITGA5 NFKB1 CAV1 TNS3 TNFRSF12A SMAD7 C3
INHBA FOXO3 PRKCSH CSF1 IKZF1 RGS2 MT2A FNDC3B CNTN1 TNFRSF1B MEF2C ITGB2 ST3GAL1 FOXO1 DUSP5 TXNIP RARA GDF15 PRNP FSTL1 NFIA TAGLN2 PTPRC TRIB1 SDC4
COL3A1 SPI1 LONP1 MECOM SLC7A5 BCL2 CITED2 IL1R1 NT5E MYB ETS2 SMIM29 MMP2 GAS7 LPP TUBB6 COL8A1 PMAIP1 IRS2 RHOB GATA3 ERRFI1 FGFR1 CELF2 COL5A2
MAF EFNA2 PRSS23 NFKBIA HIF1A TNFAIP2 VDR S100A6 NR4A2 MET MMP14 POSTN FOSL1 AXL CLU NOTCH1 ID2 NFKBIZ ADAM19 CEBPA PTPRE IGFBP5 ESR1 ANGPTL4 ELK3
ETV6 SERPINE2 PKN1 GATD3 MAFF LEF1 UBASH3B TAGLN NOTCH2 AHR KLF5 NFATC1 EPHA2 BASP1 LIF LTBP3 FYB1 RORA LTBP1 PDPK1 ITGA6 SLC7A11 FXYD5 CHST11 COL6A3
BTG1 CD9 ADAMTS1 CD74 B2M THBS2 S100A11 PDE4B ENC1 NFE2L2 DPYSL2 CDH11 PLOD2 CCDC80 PDGFRA FST ZMIZ1 LPAR1 GJA1 RAC2 NIBAN1 TNS1 GBP2 SULF2 CELSR1
LHFPL2 FRMD6 NAV2 FLNA EDN1 CD14 CSF1R MICAL2 PLK2 SH3PXD2A SEMA3C CD53 HOOK1 SERPINH1 ID3 SLC16A3 LITAF PFKFB3 S100A4 VCAM1 CALD1 SAMD4A INPP5D
